# zinc chaperone activity

Organism: Gallus gallus
Source: Gene Ontology annotations
Aspect: molecular function
Evidence codes: IBA biological aspect of ancestor; IEA electronic annotation

Binding to and delivering zinc ions to a target protein.

Genes annotated directly (1):
- CBWD1 (COBW domain containing 1): enables, IBA; IEA

Identifier: GO:0140827
Synonyms: zinc carrier activity
Parent terms: is a metallochaperone activity
